# ACOT8

Organism: Homo sapiens
Source: miEAA, NPInter precursor

microRNAs (3):
- hsa-mir-411
- hsa-mir-210
- hsa-mir-206
